increased effector memory T-helper cell number
Mus musculus, Mouse Genome Informatics, Mammalian Phenotype annotations of single-gene genotypes

increase in the number of CD4-positive alpha-beta T-helper cells with a CD44-positive, CD62L-negative memory phenotype

Identifier: MP:0013772
Parent terms: is a abnormal effector memory T-helper cell number

Genes whose perturbation gives this phenotype (30):
- 3425401B19Rik (RIKEN cDNA 3425401B19 gene): 3425401B19Rik<em2(IMPC)Ccpcz>/3425401B19Rik<em2(IMPC)Ccpcz>
- Arpc1b (actin related protein 2/3 complex, subunit 1B): Arpc1b<tm1a(EUCOMM)Wtsi>/Arpc1b<tm1a(EUCOMM)Wtsi>
- Bach2 (BTB and CNC homology, basic leucine zipper transcription factor 2): Bach2<tm1a(EUCOMM)Wtsi>/Bach2<tm1a(EUCOMM)Wtsi>
- Churc1 (churchill domain containing 1): Churc1<tm1b(EUCOMM)Wtsi>/Churc1<tm1b(EUCOMM)Wtsi>
- Cnpy2 (canopy FGF signaling regulator 2): Cnpy2<em1(IMPC)Wtsi>/Cnpy2<+>
- Cobl (cordon-bleu WH2 repeat): Cobl<em1(IMPC)Ccpcz>/Cobl<em1(IMPC)Ccpcz>
- Cog6 (component of oligomeric golgi complex 6): Cog6<tm1a(EUCOMM)Wtsi>/Cog6<tm1a(EUCOMM)Wtsi>
- Copa (coatomer protein complex subunit alpha): Copa<tm1.1Shum>/Copa<+> PMID:32198142
- Cpm (carboxypeptidase M): Cpm<em1(IMPC)Ccpcz>/Cpm<em1(IMPC)Ccpcz>
- Cxcr2 (C-X-C motif chemokine receptor 2): Cxcr2<tm1a(EUCOMM)Wtsi>/Cxcr2<tm1a(EUCOMM)Wtsi>
- Dcaf12 (DDB1 and CUL4 associated factor 12): Dcaf12<em1(IMPC)Ccpcz>/Dcaf12<em1(IMPC)Ccpcz>
- Dph6 (diphthamine biosynthesis 6): Dph6<tm1a(KOMP)Wtsi>/Dph6<tm1a(KOMP)Wtsi>
- Gda (guanine deaminase): Gda<tm1a(KOMP)Wtsi>/Gda<tm1a(KOMP)Wtsi>
- Irak3 (interleukin-1 receptor-associated kinase 3): Irak3<tm1Flv>/Irak3<tm1Flv> PMID:24696448
- Klk10 (kallikrein related-peptidase 10): Klk10<em1(IMPC)Ccpcz>/Klk10<em1(IMPC)Ccpcz>
- Krt1 (keratin 1): Krt1<em1(IMPC)Ccpcz>/Krt1<em1(IMPC)Ccpcz>
- Mpp1 (membrane protein, palmitoylated): Mpp1<em1(IMPC)Ccpcz>/Mpp1<em1(IMPC)Ccpcz>
- Nipsnap3a (nipsnap homolog 3A): Nipsnap3a<tm1b(KOMP)Wtsi>/Nipsnap3a<tm1b(KOMP)Wtsi>
- Nub1 (negative regulator of ubiquitin-like proteins 1): Nub1<tm1b(EUCOMM)Hmgu>/Nub1<tm1b(EUCOMM)Hmgu>
- Nup210 (nucleoporin 210): Nup210<tm1.1Mdan>/Nup210<tm1.1Mdan> PMID:29736031
- Pepd (peptidase D): Pepd<tm1a(KOMP)Wtsi>/Pepd<tm1a(KOMP)Wtsi>
- Ppp3cb (protein phosphatase 3, catalytic subunit, beta isoform): Ppp3cb<em1(IMPC)Ccpcz>/Ppp3cb<em1(IMPC)Ccpcz>
- Prdm14 (PR domain containing 14): Prdm14<tm1a(EUCOMM)Wtsi>/Prdm14<tm1a(EUCOMM)Wtsi>
- Psmb11 (proteasome (prosome, macropain) subunit, beta type, 11): Psmb11<em1(IMPC)Ccpcz>/Psmb11<em1(IMPC)Ccpcz>
- Rnf128 (ring finger protein 128): Rnf128<tm1.1(KOMP)Vlcg>/Y
- Sik3 (SIK family kinase 3): Sik3<tm1a(EUCOMM)Hmgu>/Sik3<tm1a(EUCOMM)Hmgu>
- Spred1 (sprouty protein with EVH-1 domain 1, related sequence): Spred1<em1(IMPC)Ccpcz>/Spred1<em1(IMPC)Ccpcz>
- Tnfaip3 (tumor necrosis factor, alpha-induced protein 3): Tnfaip3<m1Apb>/Tnfaip3<m1Apb> PMID:35464428
- Trex1 (three prime repair exonuclease 1): Trex1<em1(IMPC)Ccpcz>/Trex1<em1(IMPC)Ccpcz>
- Ydjc (YdjC homolog (bacterial)): Ydjc<tm1(KOMP)Wtsi>/Ydjc<tm1(KOMP)Wtsi>
